Organism: Homo sapiens
Source: Enrichr library Rare Diseases GeneRIF Gene Lists
Set type: genes associated with a disease
Resource: https://www.ncbi.nlm.nih.gov/gene/about-generif

Genes (11):
BMI1, CDK4, FRS2, HMGA2, MCRS1, MDM2, MIR141, MIR200C, NINJ2, RACGAP1, WNK1

Gene set: Chromosome 12 ring
